# axonal transport

Organism: Homo sapiens
Source: Harmonizome dataset GO Biological Process Annotations 2023
Set type: biological process
Association: gene-biological process associations from curated gene annotations
Measurement: association by literature curation

Genes (40):
- DST (dystonin)
- AP3B2 (adaptor related protein complex 3 subunit beta 2)
- AP3M2 (adaptor related protein complex 3 subunit mu 2)
- HIF1A (hypoxia inducible factor 1 subunit alpha)
- SNAPIN (SNAP associated protein)
- BLOC1S3 (biogenesis of lysosomal organelles complex 1 subunit 3)
- PAFAH1B1 (platelet activating factor acetylhydrolase 1b regulatory subunit 1)
- HDAC6 (histone deacetylase 6)
- DCTN1 (dynactin subunit 1)
- APEX1 (apurinic/apyrimidinic endodeoxyribonuclease 1)
- AP3D1 (adaptor related protein complex 3 subunit delta 1)
- HSBP1 (heat shock factor binding protein 1)
- ARL8B (ARF like GTPase 8B)
- KIF4A (kinesin family member 4A)
- MGARP (mitochondria localized glutamic acid rich protein)
- OPA1 (OPA1 mitochondrial dynamin like GTPase)
- MAPT (microtubule associated protein tau)
- BLOC1S4 (biogenesis of lysosomal organelles complex 1 subunit 4)
- BLOC1S2 (biogenesis of lysosomal organelles complex 1 subunit 2)
- AP3M1 (adaptor related protein complex 3 subunit mu 1)
- DTNBP1 (dystrobrevin binding protein 1)
- NEFL (neurofilament light chain)
- SOD1 (superoxide dismutase 1)
- AP3B1 (adaptor related protein complex 3 subunit beta 1)
- RAB21 (RAB21, member RAS oncogene family)
- BLOC1S5 (biogenesis of lysosomal organelles complex 1 subunit 5)
- ARL8A (ARF like GTPase 8A)
- KIF3B (kinesin family member 3B)
- SYBU (syntabulin)
- BLOC1S6 (biogenesis of lysosomal organelles complex 1 subunit 6)
- TMEM108 (transmembrane protein 108)
- SPAST (spastin)
- KIF1B (kinesin family member 1B)
- AP3S1 (adaptor related protein complex 3 subunit sigma 1)
- KIF3A (kinesin family member 3A)
- BLOC1S1 (biogenesis of lysosomal organelles complex 1 subunit 1)
- AP3S2 (adaptor related protein complex 3 subunit sigma 2)
- KIF1A (kinesin family member 1A)
- DYNC1H1 (dynein cytoplasmic 1 heavy chain 1)
- FBXW11 (F-box and WD repeat domain containing 11)

Link: http://amigo.geneontology.org/amigo/term/GO_0098930
